PMC6882982 F6
Homo sapiens, Enrichr library PFOCR Pathways 2023

Study: PMC6882982
Set type: genes read from a pathway figure of a published paper
Resource: https://pfocr.wikipathways.org/

Genes (19):
AGRN, COL2A1, COL3A1, COL4A1, COL4A3, COL4A4, COL4A6, ITGA1, ITGA6, ITGB4, LAMA1, LAMA2, LAMA3, LAMA4, LAMA5, LAMB1, LAMB2, LAMC1, LAMC2
